# PMC6349473 F2

Organism: Homo sapiens
Source: Enrichr library PFOCR Pathways 2023
Set type: genes read from a pathway figure of a published paper
Resource: https://pfocr.wikipathways.org/

Genes (9):
RUNX2, SATB2, SHH, SMAD4, SMAD6, SMO, SUFU, TCF12, TWIST1

Study: PMC6349473
